# Natural Killer Cell in Diabetes Mellitus Type 1

Organism: Homo sapiens
Source: Enrichr library Elsevier Pathway Collection
Set type: genes taking part in a curated pathway
Resource: http://www.transgene.ru/disease-pathways/

Genes (50):
- GZMA (granzyme A)
- ZAP70 (zeta chain of T cell receptor associated protein kinase 70)
- JAK1 (Janus kinase 1)
- PTPN6 (protein tyrosine phosphatase non-receptor type 6)
- IL2RB (interleukin 2 receptor subunit beta)
- PAK1 (p21 (RAC1) activated kinase 1)
- ULBP1 (UL16 binding protein 1)
- JAK3 (Janus kinase 3)
- PRKCQ (protein kinase C theta)
- IL2RG (interleukin 2 receptor subunit gamma)
- LCP2 (lymphocyte cytosolic protein 2)
- NFATC2 (nuclear factor of activated T cells 2)
- PRF1 (perforin 1)
- GZMB (granzyme B)
- FCGR3A (Fc gamma receptor IIIa)
- KLRK1 (killer cell lectin like receptor K1)
- VAV1 (vav guanine nucleotide exchange factor 1)
- ITPR1 (inositol 1,4,5-trisphosphate receptor type 1)
- MAPK3 (mitogen-activated protein kinase 3)
- FYN (FYN proto-oncogene, Src family tyrosine kinase)
- NCR1 (natural cytotoxicity triggering receptor 1)
- CBL (Cbl proto-oncogene)
- PLCG1 (phospholipase C gamma 1)
- INPP5D (inositol polyphosphate-5-phosphatase D)
- MAP2K1 (mitogen-activated protein kinase kinase 1)
- RAF1 (Raf-1 proto-oncogene, serine/threonine kinase)
- CD274 (CD274 molecule)
- CD69 (CD69 molecule)
- IFNG (interferon gamma)
- IL2RA (interleukin 2 receptor subunit alpha)
- GRB2 (growth factor receptor bound protein 2)
- FASLG (Fas ligand)
- ULBP3 (UL16 binding protein 3)
- KLRG1 (killer cell lectin like receptor G1)
- MAP2K2 (mitogen-activated protein kinase kinase 2)
- STAT5A (signal transducer and activator of transcription 5A)
- LAMP1 (lysosome associated membrane protein 1)
- FCER1G (Fc epsilon receptor Ig)
- RAC1 (Rac family small GTPase 1)
- PDCD1 (programmed cell death 1)
- ULBP2 (UL16 binding protein 2)
- SOS1 (SOS Ras/Rac guanine nucleotide exchange factor 1)
- LAT (linker for activation of T cells)
- SYK (spleen associated tyrosine kinase)
- IL2 (interleukin 2)
- FOS (Fos proto-oncogene, AP-1 transcription factor subunit)
- PDCD1LG2 (programmed cell death 1 ligand 2)
- JUN (Jun proto-oncogene, AP-1 transcription factor subunit)
- HCST (hematopoietic cell signal transducer)
- MAPK1 (mitogen-activated protein kinase 1)
